Organism: Homo sapiens
Source: ChEA3 tissue library, hematopoietic
Content: genes co-expressed with the factor in samples of this tissue

Co-expressed genes (300):
RP11-417N10.3, AVPR2, SUCLG2P2, EIF4EBP1P1, FABP5P5, RP11-133N21.7, RP11-378J18.6, DPY19L1P2, KRT18P26, CTD-2593A12.3, CRYBB1, AURKC, SLC25A24P1, ARSI, KIF24, SDHCP3, TEAD4, RP11-803B1.2, AC004893.10, ADNP2, RP5-891H21.5, MTCO3P42, GCNT2P1, RP11-960H2.1, RP11-702H23.2,
PHB1P5, TRGV4, NACAP6, CTB-75G16.1, RP11-146F11.2, LNP1, SLC19A2, RP11-17P16.2, RP1-164L12.1, RP11-90O23.1, AC005480.1, ABCF2P2, CDCA4, RP11-334A14.2, RP11-295P9.2, GJA1P1, THUMPD1, IFNA11P, CLDN20, FMR1, IFNA20P, RP5-884M20.4, RP13-225O21.5, RP11-443C10.3, RP11-79P5.10,
RP11-256K9.1, CDY11P, OR2H1, BRS3, RP11-54J7.2, RP13-157F18.2, NDUFS5P6, OR2P1P, MTCO2P15, TCP11X2, SPACA1, RP11-537I16.2, AP000859.4, HMGN2P4, LL22NC03-24A12.8, RP5-1047A19.6, VTA1P1, TADA1, OR2B7P, OR7E85P, TPST2P1, RP11-799D4.1, OR2B8, FOXE3, CTC-518B2.8,
AL590762.6, NPM1P25, HNRNPA1P5, CTD-2503O16.3, DPY19L2P4, RP11-42L13.3, RP11-227D13.2, ATP8A2P2, COX6CP14, ABHD17AP9, TNKS2, RP11-334E6.4, CTC-527H23.1, OR10J4, RP11-350D17.3, GAGE12E, SRSF10, ZNF589, RP11-432I13.6, GNL3LP1, ADGRD2, MORN1, AP000350.10, ZNF407, NADK2,
MTCO2P9, KRT18P49, MAGEA5P, HEATR5B, CUBNP2, OR13G1, OXLD1, PYDC1, LNPEP, RP11-241I20.4, IKZF2, FOXL2NB, PPP1CC, TRIML1, KIAA1143, FBXO8, NRP1, KRTAP10-3, LCN10, GCNT1P3, AC087163.2, RAI14, CTD-2503O16.1, FAM111A, PRPF18,
SLC35G6, PIK3R4, AC012354.8, NBAS, MTMR8, ARL2BPP2, KIF5B, RP11-1003J3.1, QTRT2, ALOXE3, RHBDD3, XIRP2, RP11-624J6.2, LRRC9, COX6B1P7, ZGRF1, AC087499.7, RP11-357J22.1, PIN4P1, MRPL19, PSMA2P3, OXNAD1, PAXIP1, RP11-807H22.6, PEX39,
E2F2, AC010878.3, ABCB6, RP11-168J5.2, CHAC2, RP4-552O12.1, RP11-56O18.1, HS1BP3, CEP192, ARHGEF10, METTL13, FUNDC2P2, RP11-96L14.7, RP11-242D8.3, RP11-334E6.2, RPL3L, RP11-423H2.1, EIF2B2, AC104651.2, ABCA1, FAM241A, NSUN5P1, FGF1, KRTAP13-2, C22orf31,
ZNF93, PGRMC2, INTS2, DNAJC19P1, PDLIM5, MAGED4, TAF1, DDI2, TFDP1, RP11-1223D19.5, UHMK1, NUP205, TRAPPC8, MIA3, ATAD1, ZHX1, ESF1, ZNF222, SLC34A2, PPIP5K2, WDR82P2, RP11-318K12.3, TFRC, TSN, MBOAT2,
ETF1P2, RBL1, BUB1B, ORMDL1, TRBV3-2, AC004381.8, CLCN4, FHIT, INSYN2B, SEC14L2, ERVFRD-1, HSDL2, ADGRG7, CTC-421K24.1, PNN, NCOA1, NXF4, BLOC1S2P1, ATM, GTF2I, FAM209A, TLCD4, NPM1, BCRP5, RP3-403A15.5,
MTND6P20, CLDN9, ZNF701, LRRC1, FOXO1B, DNM1P51, CRYZP1, RP11-573C10.1, RP11-161H23.8, BORCS8-MEF2B, MAGED4B, VEZT, PAK2, LEPR, CMSS1, DCAF4, MTERF4, HSP90AA1, SCGB2B3P, XTBD1P1, METAP2, CHPT1, ENOPH1, RP11-423F24.3, P2RY1,
H4C5, CDH1, RP4-612C19.1, NPM1P42, PLA2G4F, TMEM161B, C4B_2, RP4-718P11.1, TWF1, RP11-30B1.1, MTND5P23, MTRNR2L1, RP11-603J24.9, KATNBL1P1, SERBP1, CHRNA9, ARHGAP23, RP11-21M7.2, MANEAL, CAST, RIF1, PDHA1P1, FAM153CP, OR4A16, URI1,
HNRNPD, GFPT1, KATNA1, FRAS1, DEK, RGS9, LARP4, RLIMP1, OR8S1, TLCD3A, CH17-262O2.1, AC010980.2, TUBB8P7, KCNK1, RBBP4, OR7E28P, LOC401913, SP3P, ZSCAN29, SFR1P1, TUBGCP5, PMPCB, SEMA6A, ASB15, FAM182B

Transcription factor: ZNF507 (zinc finger protein 507)
